GNA15
Homo sapiens, Harmonizome dataset Pathway Commons Protein-Protein Interactions

guanine nucleotide binding protein (G protein), alpha 15 (Gq class).  (NCBI Entrez Gene Database, 2769)

Link: http://www.ncbi.nlm.nih.gov/gene/2769
Set type: interacting protein
Association: protein-protein associations from low-throughput or high-throughput protein-protein interaction data
Measurement: association by data aggregation

Genes (106):
RGS11, RGS1, PLCG1, RGS12, MLF2, GRK7, WNT9B, PSMD2, WNT8B, CHRM3, CACYBP, UBC, FFAR1, RGS13, PRKACA, LPAR3, WNT1, WNT7A, FZD4, GRM2, ARRB2, TTC1, RGS18, WNT2B, FZD7,
RGS21, CNR1, RGS3, ESR2, PLCB1, ITPR3, WNT3, WNT6, ARF6, FZD2, FZD6, PLCB2, CNR2, TBXA2R, LRP6, AARSD1, LRP5, RGS2, PLCG2, CHRM2, HRH4, WNT10A, RGS5, WNT9A, GRK4,
LTB4R, RGS7, CXCR1, F2RL3, APP, ITPR2, RGS4, GRK2, F2R, ADRB2, FKBPL, ARHGEF1, CXCR2, WNT2, GRK6, FZD1, RGS14, OPRD1, RGS16, GRK5, WNT5A, WNT11, RGS17, LPAR2, MLF1,
ABCC1, ITPR1, WNT7B, FZD10, FZD3, WNT5B, RGS10, OPRK1, WNT16, WNT4, RGS6, ESR1, WNT3A, GRM4, WNT8A, WNT10B, OPRM1, FZD8, PLCB3, PLCB4, GRK3, RGS9, FZD5, MAPK14, MAPK8,
ARR3, RGS8, PRKCA, TRPC6, FZD9, RGS19
